Organism: Homo sapiens
Source: TransmiR v3, ChIP-seq

Level 1: binding at a predicted promoter (217):
hsa-let-7c, hsa-mir-10396a, hsa-mir-10396b, hsa-mir-10397, hsa-mir-10400, hsa-mir-10401, hsa-mir-1180, hsa-mir-1183, hsa-mir-12121, hsa-mir-12127, hsa-mir-12128, hsa-mir-12132, hsa-mir-12136, hsa-mir-1225, hsa-mir-1227, hsa-mir-1237, hsa-mir-1243, hsa-mir-1255b-2, hsa-mir-125b-2, hsa-mir-1271, hsa-mir-128-1, hsa-mir-1288, hsa-mir-129-2, hsa-mir-1302-10, hsa-mir-1302-2,
hsa-mir-1302-3, hsa-mir-1303, hsa-mir-132, hsa-mir-141, hsa-mir-1469, hsa-mir-146b, hsa-mir-153-2, hsa-mir-15a, hsa-mir-16-1, hsa-mir-185, hsa-mir-1909, hsa-mir-1910, hsa-mir-1913, hsa-mir-196a-2, hsa-mir-200c, hsa-mir-212, hsa-mir-23a, hsa-mir-23b, hsa-mir-24-1, hsa-mir-24-2, hsa-mir-2467, hsa-mir-27a, hsa-mir-27b, hsa-mir-28, hsa-mir-3121,
hsa-mir-3124, hsa-mir-3132, hsa-mir-3134, hsa-mir-3150b, hsa-mir-3151, hsa-mir-3160-1, hsa-mir-3174, hsa-mir-3178, hsa-mir-3180-1, hsa-mir-3180-2, hsa-mir-3180-3, hsa-mir-3180-4, hsa-mir-3180-5, hsa-mir-3183, hsa-mir-3193, hsa-mir-320b-1, hsa-mir-326, hsa-mir-335, hsa-mir-339, hsa-mir-33b, hsa-mir-3605, hsa-mir-3613, hsa-mir-3622a, hsa-mir-3648-1, hsa-mir-3648-2,
hsa-mir-3661, hsa-mir-3667, hsa-mir-3675, hsa-mir-3680-2, hsa-mir-3688-2, hsa-mir-371a, hsa-mir-372, hsa-mir-373, hsa-mir-378h, hsa-mir-3911, hsa-mir-3922, hsa-mir-3936, hsa-mir-4252, hsa-mir-4256, hsa-mir-4284, hsa-mir-4292, hsa-mir-4296, hsa-mir-4418, hsa-mir-4429, hsa-mir-4437, hsa-mir-4440, hsa-mir-4441, hsa-mir-4452, hsa-mir-4473, hsa-mir-4474,
hsa-mir-4477a, hsa-mir-4492, hsa-mir-4503, hsa-mir-4505, hsa-mir-4513, hsa-mir-4530, hsa-mir-4639, hsa-mir-4640, hsa-mir-4658, hsa-mir-4660, hsa-mir-4686, hsa-mir-4709, hsa-mir-4710, hsa-mir-4728, hsa-mir-4738, hsa-mir-4746, hsa-mir-4749, hsa-mir-4761, hsa-mir-4784, hsa-mir-4795, hsa-mir-4999, hsa-mir-5002, hsa-mir-5003, hsa-mir-5004, hsa-mir-5093,
hsa-mir-5192, hsa-mir-5194, hsa-mir-548al, hsa-mir-548b, hsa-mir-548c, hsa-mir-548o, hsa-mir-548v, hsa-mir-548z, hsa-mir-550a-2, hsa-mir-550b-1, hsa-mir-550b-2, hsa-mir-563, hsa-mir-564, hsa-mir-5684, hsa-mir-5692c-2, hsa-mir-5694, hsa-mir-5700, hsa-mir-5707, hsa-mir-595, hsa-mir-603, hsa-mir-604, hsa-mir-605, hsa-mir-6072, hsa-mir-608, hsa-mir-6081,
hsa-mir-6083, hsa-mir-611, hsa-mir-612, hsa-mir-6129, hsa-mir-629, hsa-mir-632, hsa-mir-639, hsa-mir-640, hsa-mir-6504, hsa-mir-6508, hsa-mir-6509, hsa-mir-651, hsa-mir-6510, hsa-mir-6511a-2, hsa-mir-6516, hsa-mir-659, hsa-mir-661, hsa-mir-670, hsa-mir-6721, hsa-mir-6724-1, hsa-mir-6724-2, hsa-mir-6724-3, hsa-mir-6724-4, hsa-mir-6726, hsa-mir-6730,
hsa-mir-6732, hsa-mir-6737, hsa-mir-6738, hsa-mir-6752, hsa-mir-6754, hsa-mir-6755, hsa-mir-6770-2, hsa-mir-6775, hsa-mir-6777, hsa-mir-6784, hsa-mir-6785, hsa-mir-6787, hsa-mir-6789, hsa-mir-6796, hsa-mir-6810, hsa-mir-6811, hsa-mir-6815, hsa-mir-6825, hsa-mir-6827, hsa-mir-6859-2, hsa-mir-6859-4, hsa-mir-6861, hsa-mir-6863, hsa-mir-6871, hsa-mir-6882,
hsa-mir-6883, hsa-mir-7-1, hsa-mir-7-3, hsa-mir-7112, hsa-mir-744, hsa-mir-7845, hsa-mir-7854, hsa-mir-7973-1, hsa-mir-7976, hsa-mir-8075, hsa-mir-8082, hsa-mir-885, hsa-mir-9-3, hsa-mir-92b, hsa-mir-938, hsa-mir-9898, hsa-mir-99a

Level 2: binding at a promoter supported by high-throughput data (251):
hsa-mir-4691, hsa-mir-3192, hsa-mir-623, hsa-mir-6750, hsa-mir-6799, hsa-mir-5089, hsa-mir-6776, hsa-mir-148b, hsa-mir-6501, hsa-mir-98, hsa-mir-301a, hsa-mir-4449, hsa-mir-5091, hsa-mir-499a, hsa-mir-4677, hsa-mir-4742, hsa-mir-4512, hsa-mir-7843, hsa-mir-6819, hsa-mir-637, hsa-mir-4706, hsa-mir-6814, hsa-mir-6833, hsa-let-7f-2, hsa-mir-6766,
hsa-mir-6802, hsa-mir-647, hsa-mir-23c, hsa-mir-3146, hsa-mir-6719, hsa-mir-548k, hsa-mir-4690, hsa-mir-4727, hsa-mir-3912, hsa-mir-4680, hsa-mir-6857, hsa-mir-5187, hsa-let-7f-1, hsa-mir-641, hsa-mir-4457, hsa-mir-4644, hsa-mir-1278, hsa-mir-635, hsa-mir-5010, hsa-mir-186, hsa-mir-4511, hsa-mir-2278, hsa-mir-6862-1, hsa-mir-191, hsa-mir-3662,
hsa-mir-941-4, hsa-mir-5692b, hsa-mir-6848, hsa-mir-6786, hsa-mir-6512, hsa-mir-6816, hsa-mir-3140, hsa-mir-320a, hsa-mir-4756, hsa-mir-5697, hsa-mir-1238, hsa-mir-1282, hsa-mir-1254-1, hsa-mir-3162, hsa-mir-3116-1, hsa-mir-8064, hsa-mir-6854, hsa-mir-600, hsa-mir-4720, hsa-mir-6801, hsa-mir-6804, hsa-mir-6840, hsa-mir-4453, hsa-mir-1266, hsa-mir-3651,
hsa-let-7d, hsa-mir-630, hsa-mir-4482, hsa-mir-3618, hsa-mir-6780a, hsa-mir-1236, hsa-mir-1277, hsa-mir-6511b-2, hsa-mir-4523, hsa-mir-5706, hsa-mir-4515, hsa-mir-558, hsa-mir-593, hsa-mir-614, hsa-mir-375, hsa-mir-3136, hsa-mir-4506, hsa-mir-3133, hsa-mir-544b, hsa-mir-4315-2, hsa-mir-7111, hsa-mir-4667, hsa-mir-4320, hsa-mir-21, hsa-mir-6832,
hsa-mir-658, hsa-mir-7851, hsa-mir-4744, hsa-mir-548at, hsa-mir-6807, hsa-mir-3181, hsa-mir-3163, hsa-mir-140, hsa-mir-591, hsa-mir-6744, hsa-mir-3655, hsa-mir-6859-3, hsa-mir-4800, hsa-mir-4260, hsa-mir-1307, hsa-mir-30b, hsa-mir-454, hsa-mir-5009, hsa-mir-6762, hsa-mir-103a-2, hsa-mir-5695, hsa-mir-769, hsa-mir-30d, hsa-mir-2909, hsa-mir-548e,
hsa-mir-6511a-1, hsa-mir-3654, hsa-mir-8077, hsa-mir-1302-11, hsa-mir-597, hsa-mir-4646, hsa-mir-6800, hsa-mir-6806, hsa-mir-1304, hsa-mir-761, hsa-mir-6850, hsa-mir-4642, hsa-mir-7109, hsa-mir-3165, hsa-mir-5094, hsa-mir-1244-1, hsa-let-7a-1, hsa-mir-3164, hsa-mir-4458, hsa-mir-4653, hsa-mir-6889, hsa-mir-6862-2, hsa-mir-6866, hsa-mir-103a-1, hsa-mir-7113,
hsa-mir-6851, hsa-mir-6759, hsa-mir-6842, hsa-mir-636, hsa-mir-4470, hsa-mir-4781, hsa-mir-425, hsa-mir-1343, hsa-mir-95, hsa-mir-6844, hsa-mir-6515, hsa-mir-4485, hsa-mir-6874, hsa-mir-6823, hsa-mir-6770-3, hsa-mir-4745, hsa-mir-2110, hsa-mir-548o-2, hsa-mir-4721, hsa-mir-2355, hsa-mir-548l, hsa-mir-30c-1, hsa-mir-491, hsa-mir-3157, hsa-mir-6793,
hsa-mir-6511b-1, hsa-mir-5001, hsa-mir-6836, hsa-mir-4258, hsa-mir-942, hsa-mir-643, hsa-mir-6506, hsa-mir-3115, hsa-mir-6743, hsa-mir-4775, hsa-mir-6125, hsa-mir-3199-2, hsa-mir-4750, hsa-mir-4748, hsa-mir-588, hsa-mir-4724, hsa-mir-484, hsa-mir-6872, hsa-mir-941-3, hsa-mir-6797, hsa-mir-559, hsa-mir-3150a, hsa-mir-3179-4, hsa-mir-1291, hsa-mir-5088,
hsa-mir-1281, hsa-mir-324, hsa-mir-941-2, hsa-mir-4765, hsa-mir-6747, hsa-mir-4444-1, hsa-mir-4779, hsa-mir-1537, hsa-mir-6749, hsa-mir-941-5, hsa-mir-1914, hsa-mir-6505, hsa-mir-30e, hsa-mir-3607, hsa-mir-6773, hsa-mir-1322, hsa-mir-1287, hsa-mir-1293, hsa-mir-625, hsa-mir-941-1, hsa-mir-6878, hsa-mir-4434, hsa-mir-6791, hsa-mir-933, hsa-mir-6803,
hsa-mir-6770-1, hsa-mir-922, hsa-mir-22, hsa-mir-4263, hsa-mir-5585, hsa-mir-1306, hsa-mir-3940, hsa-mir-6781, hsa-mir-4664, hsa-mir-3153, hsa-mir-6798, hsa-mir-4438, hsa-mir-3122, hsa-mir-6831, hsa-mir-4517, hsa-mir-5682, hsa-mir-3652, hsa-mir-638, hsa-mir-3198-2, hsa-mir-877, hsa-mir-664a, hsa-mir-3179-1, hsa-mir-6758, hsa-mir-6859-1, hsa-mir-4723,
hsa-mir-580

Transcription factor: ZEB1 (zinc finger E-box binding homeobox 1)
